Set: Anemia (part 1 of 2)
Species: Homo sapiens
Database: Harmonizome dataset DISEASES Text-mining Gene-Disease Association Evidence Scores 2025
Description: A reduction in the number of circulating erythrocytes or in the quantity of hemoglobin. (Experimental Factor Ontology, EFO_0004272)
Set type: disease
Association: gene-disease associations from automated text-mining of biomedical literature
Measurement: association by text-mining

Genes (4265):
EPO, HAMP, CRP, ALB, HBE1, FANCD2, HBB, TFRC, GPT, CD34, IL6, HP, CD4, CSF3, FANCA, ADAMTS13, F2, TNF, CD8A, G6PD, FANCI, F3, EPOR, IFNG, GATA1,
FANCC, TP53, KIT, BRCA2, BRCA1, BCL11A, JAK2, H6PD, IL1B, FANCM, ACE, INS, THPO, FANCG, KLF1, CD19, BRIP1, ATP4A, ATP12A, TMPRSS6, IL10, SLC11A2, VWF, RPS19, PTPRC,
NPPB, ATRX, PTH, HBD, GYPA, CD38, IL2, ATM, ALAS2, PALB2, RHD, HFE, FANCL, IFNA1, IL3, RAD51, B2M, EGLN1, GPT2, SLX4, EGLN2, PSMA7, SLC40A1, CD5, REN,
ASXL1, HJV, TGFB1, HBA2, MTOR, EGLN3, FANCF, FLT3, MPL, CSF2, MPO, IL1A, ABL1, MME, NCAM1, RUNX1, HBA1, KITLG, CD274, TFR2, ITGA2B, MB, FANCE, RAD51C, CD59,
HBG1, CD33, PIGA, AKT1, GATA2, PARP1, MYOM2, FANCB, TET2, FCGR3A, CD55, IFNA2, PIK3CA, HIF1A, C3, FCGR3B, ERBB2, IL4, BCL2, MYC, CXCL8, ERFE, JAK1, STAT3, LOC102723407,
PIK3CD, EPAS1, SDC1, PIK3CG, SRSF2, CHEK1, EGFR, CKM, HBQ1, CYBRD1, FAAP24, BCR, PIK3CB, HBG2, CKMT2, CKB, CKMT1B, CTLA4, HBS1L, MUS81, CHEK2, IFNA17, DNMT3A, FGF23, RPL11,
ABCB7, ANPEP, MATK, IFNA5, IFNA6, IFNA8, IFNA10, IFNA16, IFNA14, IFNA21, IFNA7, IFNA4, IGF1, IFNA13, GAST, RPL5, CEACAM5, CD7, CYP3A4, IL17A, SPTB, SLC4A1, CP, ITGAM, RPS14,
CD47, PRTN3, CYB5R3, CALR, GAPDH, STAT5B, ACTB, PXDN, PXDNL, HMOX1, U2AF1, ANK1, RAD50, CD2, MYB, KRAS, DKC1, EPB41, FAAP100, ORM2, FOXP3, SPTA1, PIEZO1, TERT, ITPA,
SEC23B, EPB42, IDH1, TP53BP1, TNFRSF8, ORM1, ACO1, BMP6, PKM, CCL2, ERCC1, FECH, NFKB1, IL18, BTK, BRAF, STAT5A, CD79A, CD22, UBE2T, PKLR, AFP, RPS24, LTF, PTEN,
NPM1, FUT4, SLAMF1, EME1, CFH, ICAM1, ANXA5, TLR4, ALK, CDKN2A, SLC19A2, CASP3, NRAS, IREB2, CD46, CD68, HPX, VCAM1, TOR1A, GPX3, TGM2, USP1, IDH2, RPL35A, DNAH8,
PRF1, PDCD1, IL3RA, GPX2, SELP, GPX5, LCK, AGT, GPX6, GPX8, GPX7, PRKDC, CD28, CCND1, EZH2, WRN, RHCE, PECAM1, RTEL1, CDAN1, GDF15, SERPINC1, POMC, PCNA, SLC25A38,
CST3, SAA2, HLA-A, ST8SIA2, AHSP, THBD, CXCR4, TTR, ADA, H3-3B, ALAD, DAXX, MTHFR, CXCL10, CYGB, SAA1, RPS26, PDGFRA, SPN, SIRPA, MTR, IL7, TINF2, ACE2, CYB5R5,
SCARB1, RAD51D, PAX5, SCARB2, ITGAX, LCN2, CD36, ESR1, IL15, CTNNB1, H3C12, CYB5R4, ERCC4, IL5, KDR, F8, RAD52, CD27, RBBP8, SBDS, STAT1, CXCL12, PIK3C2A, JAK3, HDAC9,
IFNB1, CYB5R2, CYB5R1, IL13, SLX1A, CD52, BCL2L1, TCN2, UGT1A1, CD44, FCGR1A, EDN1, H3-4, BCL6, JUN, CD40LG, H3-5, H3C13, BARD1, IFNL3, CD48, PPIG, GLRX5, ENG, MDM2,
SMAD4, CD163, EXO1, ZRSR2, DHFR, DNTT, ETV6, FLT3LG, MYD88, WT1, ATR, WDR48, SRC, CCL3, CEBPA, UGT1A8, UGT1A6, UGT1A4, UGT1A7, RPS17, GCG, EGF, RAD18, ITGB3, FTH1,
CDK4, DNA2, SLC25A37, FN1, F7, ATAD1, CR2, UGT1A10, CYCS, LEP, KLK3, ZFPM1, RARA, OXT, RET, TAL1, PLG, CD80, PIK3C3, MLH1, PF4, CD40, PDGFRB, MSH2, DGKE,
ACVRL1, FASLG, SST, MSH6, CD86, RFWD3, NF1, FLVCR1, TNFSF11, TLR9, FAAP20, EIF5B, RPS10, MAD2L2, CD1D, TG, PUS1, XRCC6, SPI1, IL11, SAMD9L, GZMB, CCR5, ERCC2, TRIM21,
DHFR2, IKZF1, PTPN11, SLC46A1, B3GAT1, CENPX, SLC11A1, UNC13D, DNMT1, CD1C, STX2, TNFSF13B, HLA-B, MMACHC, CD1A, IL7R, SELE, SERPINA1, FLT1, DPP4, LMO2, CFHR1, MAF, NOP10, CUBN,
MAPK3, FGF2, XRCC5, PGR, IL2RA, CD1B, SLC39A14, MX1, NHP2, CCL5, HSPA4, CSF3R, PTGS2, PARP2, ERVW-1, H2AX, TYK2, GP1BA, CD1E, TCN1, PMS2, TPO, HLA-DRB1, TNNI3, NOS3,
PPARG, SMARCA4, PLAT, SLC5A2, LIG4, MMP9, REV1, KMT2A, RMI1, F9, TOPBP1, GSR, NR3C2, FEN1, HSP90AA1, CFB, KRT7, AVP, CBLIF, SETBP1, CCL4, CYP2D6, SERPINE1, HSP90AB1, BAX,
RAD51B, LRBA, GYPB, FTL, HBZ, SYP, ARG1, FCGR2A, RAG1, SAMD9, APOE, NFE2L2, CYP2C19, CFTR, KL, ANO1, CR1, ASPG, XDH, SLC2A1, P2RY12, CSF1, CFI, XPA, SIRT1,
CHGA, MCL1, AIRE, STX11, CSF1R, TLR2, SMARCA2, NOTCH1, STEAP3, BMP4, MGMT, GNRH1, ACVR1, SELL, CENPS, POLL, XRCC2, FGFR1, BGLAP, TEK, AR, ENO2, ERV3-1, THY1, UROS,
FGF7, ERVFRD-1, CEL, HPRT1, RHAG, ARG2, APOH, PRL, HEPH, STXBP2, ARNT, ATRIP, FYB1, CXCL9, KCNN4, REV3L, ATP7B, SYK, CTC1, DCLRE1A, PGK1, MYH14, CHIT1, C1S, SH2B3,
H2BC21, NLRP3, RPL26, AMN, NTRK1, TERF1, CD79B, ABCB1, LDB1, XRCC3, FGF4, CFHR3, C5, CDKN1A, MUC1, TRNT1, XRCC1, APOB, CYP2C9, ZBTB7A, ADIPOQ, STUB1, IL22, MT1E, C4A,
SOX2, TNFRSF1A, CASP8, TXN, TNFRSF9, TLR7, RECQL4, XRCC4, STK11, NFE2, UBA1, MECOM, GYPC, TPMT, RAG2, TSR2, GATA3, H2AC18, FGF8, FGF3, RECQL, SPP1, EP300, SMARCAL1, STAG2,
APOA1, DDX41, LPIN2, H2AC20, FGF10, GDF11, FOXO3, ADD2, NPPA, FGF18, CASP1, FGF9, PRDX2, FGF5, FGF20, IL2RG, CDH1, FCGR2B, FGF17, FGF16, WEE1, CDK1, STOM, PDCD1LG2, APOL1,
FGF6, FGF22, DDX11, KLF4, ALAS1, MDC1, ZAP70, CDK2, PGF, MMEL1, ITGAE, CD69, KRT20, HAVCR1, MMUT, HAVCR2, IL9, PROCR, MLLT3, NHEJ1, IDO1, FOLH1, FAS, CYB5A, MRE11,
POU5F1, KNG1, BMPR1A, HDAC1, TBX21, CDK12, XIAP, ABCG2, SH2D1A, IRF4, SLAMF7, IL1RN, HGF, C4B, CYBB, FAN1, GHRL, RUNX2, TYMS, ANGPT1, TNFRSF11B, ACO2, PIF1, BLM, KDM1A,
FXN, LDB2, ADA2, LOX, STX1A, ACVR2A, NT5E, GYPE, CDK6, LAG3, SLC25A28, ELANE, GPX4, CRBN, EIF2AK2, ENTPD1, NCOA4, ALDH2, PLK1, NBN, FOS, CBL, CCR7, CASP9, TNFRSF17,
ERCC3, ANKRD26, CGAS, FGFR3, ACP5, BCL2L11, TCHP, TLR3, RECQL5, BCHE, RPS29, GFI1B, CYP1A2, KEAP1, IL6R, VAV1, SMAD2, CCNL2, CALM3, HOXA9, HLA-DQA1, BDNF, FCGRT, HMGCR, CD99,
VHL, NUP98, XPO1, WRAP53, KLRK1, RMI2, CYP19A1, TBL1X, NFKBIA, ITGB2, APP, ACKR1, AMBP, KEL, TBCE, CREBBP, SLCO6A1, CDX2, SSB, PPP1R12C, PF4V1, MIPEP, RAD9A, TNFRSF25, NEIL3,
ICOS, CALML5, MEIS1, CTRL, CALML6, CALML4, CALML3, IGF1R, CDA, TCIRG1, IRF3, ICAM4, RNF168, MAP2K1, RAD17, SLC39A8, ALPL, TNFRSF13B, MEN1, CREB1, FURIN, MET, MTRR, CXCL1, TNFRSF10A,
AGO2, TNNT2, PPARGC1A, GSK3B, BIRC5, ANGPT2, CD247, RPS6KB1, CD276, MAPRE2, HIF3A, TOP1, CYP2C8, DICER1, CFHR5, YARS2, SRSF1, DMTN, IFNAR1, RNF8, ITGA4, SLCO2A1, UGT1A9, NANOG, CD99L2,
MUTYH, IL33, DPYD, LRP2, CXCR3, RAD54L, RUNX1T1, FOXO1, MSH3, HMGB1, CYB5B, HMGA2, KMT2D, FBL, PROM1, THBS1, TMPRSS2, BLVRA, STN1, NQO1, GSTM1, SOX6, RPL15, BMP2, TPI1,
CYP3A5, CD24, EGR1, HDAC2, HLTF, AMH, TIA1, HRAS, HLA-C, RPA2, ARID1A, ZRANB3, LYN, ACVR2B, ADD1, LAMP1, NOD2, IGF2, IFIH1, IL1R1, SERPING1, SMAD9, STAT6, UGT2B7, HUS1,
WAS, INSR, SMAD3, SNRNP70, EDNRB, CD200, MMP2, ROS1, NOS2, KDM6A, ALPP, SOD2, CDH5, TOP3A, AHR, RPS20, BECN1, TSC2, DNMT3B, MEFV, CD3E, PGK2, LUC7L, SLCO1B1, LYST,
OGA, MAOA, PDE5A, ITK, CTCF, PARN, RPS6, ABCB6, CDC42, BMPR2, ALPI, AOC3, ADD3, GLB1, BNIP3L, RHOA, TNFAIP3, TACSTD2, FBH1, BRD4, MYCN, BSG, HLA-G, AURKA, SETD2,
SIGLEC1, HLA-DQB1, IRAK1, LDLR, BCORL1, RAD21, CLSPN, ATP7A, CCK, LTA, MSTN, TRAF6, SPRTN, UIMC1, CCNA2, SNCA, CYP2B6, ANK2, CXCL13, FLT4, CCR2, GDF2, CLCN7, IRF1, SOD1,
ADH5, CEP70, HELQ, FIP1L1, EIF2AK3, ATG7, TCOF1, CTRB1, DMD, NR3C1, LMBRD1, SMN1, CPOX, LPL, CTRB2, AXL, TTN, PPARA, TCF3, GFI1, LGALS3, MAOB, EPCAM, TWSG1, SLC19A3,
DKK1, TK2, APEX1, CYP2E1, BPGM, E2F1, ATG5, ALPG, POTEF, CUX1, EMSY, TIGIT, SDHB, SHH, MECP2, NGF, RPS15, PIEZO2, PPBP, ULK1, ACHE, PMAIP1, PHF6, PLCG2, DNMT3L,
POLD1, H4C6, IMPDH2, CFP, NES, GPI, EIF2AK1, PHGDH, SMN2, SOCS1, CBS, PCSK9, C1R, SLC35A2, SMC3, DOCK8, CDKN1B, MBL2, MGAM, HMOX2, CA9, CCL11, NT5C3A, CCND3, POLE,
POLM, PPM1D, ERBB3, MMADHC, REL, FBXL5, TNFRSF4, SF3B1, RPS27, CD81, IGFBP3, SETX, APOM, CHD4, CDKN2B, MYH11, RAB27A, AGTR1, CA2, PRMT5, GPRC5D, ELN, SI, MIF, PSMB8,
UGT1A3, PARP3, ZUP1, EDNRA, CDC45, STEAP1, ISCU, MRC1, PRKACB, TMEM14C, ITGB1, UROD, PSTPIP1, SOCS3, HMBS, UGT2B17, AURKB, PRDX1, SMARCB1, IRF7, EEF1A1, CD70, FKBP1A, EIF4EBP1, PRKACA,
DNAJC21, TOP2A, PRKACG, TYR, ANXA8, GEN1, ABCC2, FOLR1, PCBP1, RELA, CXCR5, IKZF3, LDHA, CNOT11, RPA1, CRH, H4C7, LIG3, GNAS, PRDM1, TIMP1, RBM8A, KAT2B, CCNB1, TLR8,
ITGAL, DCLRE1C, IDO2, SLC22A12, BMI1, NSD2, GATA4, TAC1, XBP1, RNASEH1, UGT2B10, COMMD3-BMI1, IRF8, TBP, AICDA, BNIP3, ISG15, PTHLH, LIG1, POLI, UGT2B4, IFNGR1, EWSR1, HDAC3, UGT2A2,
UGT2B11, UGT1A5, MYH9, CD58, CD9, UGT2A3, ERCC6, TBK1, PON1, LIF, GSTP1, UGT2B28, ATP11C, UGT2B15, GC, MMAA, TNFRSF11A, IKBKG, KRT5, HNF4A, F10, SERPINF2, NOG, NUDT10, FGFR2,
JAG1, MYOD1, EVPL, SFXN4, STAT2, CTSB, GP9, HSPA5, TYMP, TNFRSF13C, STAT4, PBX1, KCNA3, COL18A1, FBXW7, TGFBR1, CCND2, SHBG, PDS5B, NOX4, KMT2C, A2M, NOTCH2, CSNK1A1, DNASE2,
TET1, SP7, PTPN22, ANK3, PGD, STIM1, NAAA, SOST, DCLRE1B, RNF4, TFPI, CISH, CCNA1, DOT1L, ERCC6L, GUSB, TMOD1, CDT1, MYOG, LRP1, RPL27, EIF4E, CDC25A, MAPK8, POLG,
RPTOR, CD320, C5AR1, CD63, GOT2, HPGDS, GAD2, S100A8, SLC2A4, CTSS, LMNA, POLQ, ABCB10, GLP1R, PAX8, DDB1, SRP72, SMC1A, HOXB4, KAT2A, TGFBR2, ESCO2, PDPN, POLD3, CCNE1,
KLRC1, CSH2, APC, BOD1L1, RAD23B, RPS28, KIF23, CLEC12A, SRY, HDAC6, F11, PTGS1, P4HA2, RPL22, ERCC5, PINK1, NUDT15, PRIMPOL, CYP1A1, TNFSF10, IKBKB, ERCC6L2, CDKN3, ACR, MVK,
NELFCD, GCLC, OGG1, TLR1, NFS1, ERBB4, TRAIP, MAPK1, DHODH, TCL1A, EIF2S1, ABCA1, TJP1, MPP3, GH1, BIVM-ERCC5, SLC29A3, G6PC3, ABCC6, TNFRSF1B, FCRL5, CD207, SOX9, MAPT, KLRD1,
SLC48A1, CEACAM8, UBE2N, CDK9, ITGA2, SAMHD1, SLC30A10, SHMT2, MDM4, CXCL2, CA1, CSH1, ADAR, SMAD5, MCM8, RBX1, KAT5, HSPD1, CXCR2, TGFA, MBP, NSD1, HIRA, SLC29A1, DDB2,
KRT19, P4HA1, CFHR4, SMC5, PAXIP1, PAPPA, CTSL, OSM, UNG, HSPA9, RPL31, FABP1, ABRAXAS1, RASA1, MYSM1, FGF13, BANF1, BACH2, RRM2, SPO11, UMOD, CBFB, LIN28A, RB1, TNFRSF10B,
NCR1, ABCG8, CDC25C, AFF1, MAFB, COL1A1, H1-0, RPL18, RETNLB, SPTAN1, BMP7, SEM1, EEF1A2, CALB2, CARD11, SNAI1, OCLN, NPHS1, CAV1, NCF1, SMAD7, NLRC4, AQP1, CYP27B1, ETS1,
FOXG1, PTPRN, DROSHA, RPL38, IL10RA, NKX2-1, PRKN, RIPK1, DEK, SDHC, SOX10, GOLPH3, ATAD5, PLEK2, HOXD13, USP7, MAEA, MMP3, PNLIP, PMS1, VCL, CCL17, GFAP, TCL1B, CXCL11,
VEGFC, ATF4, PLEK, TH, CIAO1, ABCG5, CCN2, HSPB3, CLU, GP6, HRH2, CS, CYP17A1, SLC19A1, CTSK, F2R, EHMT2, IRAK4, PARG, CALD1, COL7A1, GLRX, SQSTM1, ERCC8, ADH6,
EIF6, APAF1, DIABLO, ZNF569, PIK3R1, ITIH4, ATP2B4, HNF1A, GABBR1, ZNF629, NCOR1, CSF2RB, AIM2, RETN, ZNF763, KLF2, CD74, ACTA1, DHX9, SPIC, SMPD1, CTSG, CDH17, MASP2, NEDD8,
RNASEH2A, HSCB, FOLR2, DCK, GADD45A, IL2RB, ZNF436, VIP, GLI1, H3C6, ZNF501, NUCLEOLIN, GRB2, ZNF44, PDGFB, IRS1, FMR1, VTN, VDAC1, RPA3, IL17F, TGFB2, GINS2, FYN, PPOX,
NFATC1, PHC3, CHD7, MTHFD1, PTX3, SELPLG, ESCO1, CKS1B, SMARCA5, SLC30A8, ALDH7A1, CASR, SFXN1, MLLT10, RADX, RAD54B, NCOR2, PTCH1, RPS23, ID1, FOXM1, ENTPD2, CTAG1B, MAGEH1, DNTTIP2,
SIRT3, CEP290, STING1, CDH2, NAMPT, FADD, LMNB1, NOS1, CDKN1C, PLA2R1, GDNF, ADM, TLR5, KAT6A, ADAM17, RRM1, IL12RB1, CDC6, SLC14A1, IL4R, IL18BP, UCHL1, MAP3K5, SUMO1, ANXA1,
CCR6, HSPB1, B3GALNT1, SLC25A39, TGFB3, CD209, TWNK, PSMB9, CAGE1, RPS7, PI3, SUZ12, HLA-DQA2, APLP1, GGH, SLCO1B3, MSLN, DUOX1, AHSG, ISCA1, CUL3, ESR2, ITGAV, TRAT1, MCM7,
SLFN11, AMY2A, COL17A1, MCAM, DUOX2, TRAF3, BLVRB, KLKB1, GLS2, EEF2, IL16, NEIL1, CYBA, PGM1, YY1, LARS2, LSM2, CCRL2, NTHL1, RAD51AP1, RPL36, TIRAP, BCAM, SHLD1, NLRP1,
RRM2B, MCM9, RPS27A, HSPA8, TMOD3, UBA5, CBX5, TDP1, TFAM, CCL18, CEBPB, KCNH2, BUB1B, CHUK, TRIM8, PRPF8, NR2C2, CUL1, HK1, TSHR, ABCC1, LEPR, MOG, MLH3, H3C3,
SIRT6, OSTM1, FHL2, SKP1, CENPA, S100B, RELB, SLC34A1, OCA2, CYP27A1, BIRC3, FGR, UBE2D1, RAC2, SLC31A1, PLAU, CBFA2T3, SP1, TTK, SPARC, IGBP1, GCLM, CTBP1, SALL4, HLA-DPB1,
SUV39H1, MCM10, MAGT1, FGA, GLA, EME2, HBM, PCBP2, CD37, MAP1LC3B, CASP10, CADM1, ANXA2, NSL1, PNP, CCL20, EBF1, PPIA, QRSL1, RNF2, MCM4, FH, AMY1B, PSAP, MAPK14,
GH2, MITF, NTRK3, SLC22A8, PCSK5, RICTOR, AOX1, USB1, RO60, NPY, LGALS4, ABCC8, RUNX3, SRP54, UGCG, CALCR, NEO1, CCR1, SETD1A, APCS, DIS3, CCL22, IRF5, SHLD2, CTSD,
POLB, TIMELESS, LMLN, CX3CR1, EMP1, PTK2, ADRB2, EIF2AK4, KCNJ11, RAF1, SDHA, LGALS9, CDK7, MGP, GJB2, TSLP, CD83, MAVS, FGF1, NFKB2, HDAC4, CXCL5, U2AF2, G6PC2, NR1I2,
SDHD, NUCB1, SLC7A11, PRDX3, CFLAR, CX3CL1, CDKN2C, SCT, FSBP, AMY2B, HIF1AN, GSTA1, MMP1, SPTBN1, GP1BB, GZMA, PCSK7, TBX1, ATOX1, MLLT1, H2AZ1, POLN, ENO1, PSIP1, PIWIL1,
RPS6KB2, NCF2, IGLL5, FERMT3, COMT, TET3, NKRF, UFM1, UBE2I, TNKS, FCER2, RPS25, FBXO32, PLCG1, BRCC3, TMEM37, GHR, TRH, NOTCH3, PRKG1, PNKP, SLC3A2, TNFRSF18, MASP1, SIRT2,
ZNF274, IGFBP1, SP100, TENT5C, PAH, SPHK1, KDM6B, CD6, PDS5A, TERF2, FABP2, PIWIL4, COL1A2, CD226, COX4I1, SLC2A2, EXOSC10, AGTR2, HLA-E, GHRH, GNLY, MERTK, ABCB11, RPS3, CLEC7A,
SERPINF1, FGFR4, CYP2A6, ABCD4, TALDO1, TLR6, S100A9, GJA1, PYY, OR51B6, TRPV1, PREB, PRSS1, LDHC, ACKR2, MFN2, KIR2DL1, BRD2, NGFR, NRP1, TKT, IL31, SCO2, CUL4A, GATA6,
PBRM1, CCL19, IBA57, AQR, VEGFD, NAT10, HTT, CFHR2, IFNGR2, IZUMO1R, RSAD2, ATF6, ERN1, GABARAPL2, OSGEP, FLNA, HDAC8, CCL21, ASF1A, FCER1G, NIPBL, NFU1, LYRM4, HSPA1B, ATG12,
PAX6, H2BC5, SPTBN5, VKORC1, PML, DHPS, NPRL3, ZBTB16, TWIST1, GAS6, RPL19, RNASEH2B, BBC3, USP46, WDHD1, SNX10, RPLP0, CREM, ATF3, CAMP, UMPS, LY96, TIMP2, RPL35, TMEM11,
MCM3, EOMES, COLEC10, FUT2, CYP24A1, SLC37A4, TKTL1, ALOX15, GABARAPL1, BIN1, AK1, VEGFB, ID2, ZNF77, AGER, FST, EML4, NOX1, KRT8, TKTL2, SERPINA3, RABIF, HSPB2, CPB2, MED12,
MCM6, GLS, ZC3H12A, BCL2L2, SREBF1, PRKCA, SMG1, TIPIN, RYR1, PSMD5, IFNAR2, TOP1MT, LRP5, BUB1, FLVCR2, FUS, PIAS1, CYLD, IGFBP7, WNT3A, FGF21, CD244, TRIM28, HARS2, MAP3K7,
MUSK, TREX1, NPHS2, HNRNPC, EPHB4, SPINK1, ADORA2A, RPSA, PAEP, RB1CC1, RIPK3, NTRK2, H2BC15, LAMP2, IL23R, ZFP36L2, FOLR3, SOX11, NCR3, RPL3, IGFBP2, TGM6, CLDN1, F5, TF,
PFKM, PLEKHM1, GTPBP1, RPL27A, RPL13A, LEF1, YAP1, NUP214, SCN5A, PPY, RCOR1, HNF1B, BMPR1B, CHIA, RPL8, GLRX3, MUC5AC, TOP2B, LGR5, P2RY1, MRTFA, UPF1, SPTBN4, SLC5A1, SHC1,
BMP10, IRF9, AP3B1, DDRGK1, E2F2, NPHP1, SLC9A3, USP12, SLC20A2, NECTIN4, UBE3A, CDC7, ID3, GADD45G, DLL4, SLC31A2, NGB, SLC47A1, RPE65, COX4I2, SSBP1, DDIT3, DST, ALDH1A1, JMJD6,
MSH4, TRPC6, H2BC4, SUMO2, B3GAT2, RPL9, AXIN1, SETDB1, ADCY10, KCNN3, SLC30A1, BACE1, ADK, TMOD2, APOC3, DDX3X, BRD3, LPA, UBE2K, ACVR1B, ABCC4, ENPP1, LCAT, TDG, SOS1,
SLCO1A2, MST1R, CDC20, DR1, UBE2O, SLC2A3, STX19, GPC3, IFNW1, CXCR1, HDAC11, APOBEC1, FAH, ACSL4, ZEB1, IL15RA, SSTR2, ATG16L1, BIRC2, MYH6, AIF1, OR51V1, UBA7, LILRB1, TREM1,
VIM, PLA2G2A, ABCB8, WNT5A, RYR2, SLC6A3, OTC, NF2, NT5C, AIFM2, CCR9, ALOX5, MALT1, VCP, UBE2S, AGFG1, SEC24B, MYBPC3, ASF1B, MACROH2A1, LYZ, TP63, RUVBL1, HNRNPA1, HAX1,
IFIT1, LPCAT3, SIRPG, IDUA, TPM3, SENP1, BLK, ELAVL1, MUC2, SCN2A, MMS22L, ELOC, PRKD1, CYP2C18, XPR1, RHEB, TNFSF4, APTX, MSN, CD300C, TRIM33, UCP2, CLEC4C, FOXO4, AKT2,
CLEC1B, IL21R, ARRB1, HBEGF, KDM5C, LOC112694756, DIAPH3, NAALADL1, MSH5, GCK, RPL7, KLF3, POT1, FAT1, CYP1B1, CASP7, H2BC13, GLUL, DDX53, UFL1, CMC2, DHX36, TTPA, SEPSECS, ETAA1,
SLC12A4, SHPK, LYAR, NFATC2, TK1, NCF4, POLR2A, PSMA3, RPS15A, DNM1L, CREB3L3, ELOB, SF3A1, SLC47A2, CETP, SMIM3, AVPR2, ORAI1, BLNK, SLC7A7, COX10, RPS11, LY6G6D, CCL7, ITGA6,
RNASEH2C, DNAJB1, E2F4, PRKCB, ALDOA, UBC, MLKL, IL12RB2, GSDMD, UHRF1, GABARAP, RPL29, HOXA10, ERF, RPL4, CIITA, PPARD, CUL2, NDUFB11, COX17, PRODH, CLEC11A, SOX17, CLDN7, CCR3,
KRT14, FHIT, PAX7, C3AR1, CANX, OLIG2, FTO, NSMCE2, PARK7, OPTN, BAP1, IL6ST, GGT1, TXNRD1, UBTF, PTPN1, MMS19, EMB, HNMT, PVR, LOC102723996, TYRP1, AAK1, IL10RB, TMC6,
HSP90B1, SEC61A1, MADCAM1, DNASE1L3, TIFAB, SRSF6, CLPX, NBEAL2, NOD1, NR1H4, SIN3A, SLC1A5, ARID1B, CHI3L1, RPS3A, TUBB, TPK1, SARS2, AMPH, GSN, H2BC11, EDN3, PSMB10, GGCX, RPL6
